microRNA set: very long chain acyl-CoA hydrolase activity (GO:0052817)
Species: Homo sapiens
Database: miEAA, GO Annotations indirect mature

microRNAs (9):
hsa-miR-4311 hsa-miR-492 hsa-miR-32-3p hsa-miR-142-5p hsa-miR-5590-3p hsa-miR-340-5p hsa-miR-335-5p hsa-miR-186-5p hsa-miR-3133
